NFIC (nuclear factor I C) (part 3 of 3)
Homo sapiens, UniBind robust binding sites

Method: ChIP-seq peaks with a well-placed motif match, within 1000 bases of a transcription start site; from most of the collection's experiments

Genes with a site, most supported first, continued:
MOB4, HSPD1, ENSG00000244301, NIF3L1, PPIL3, ORC2, ENSG00000183308, NDUFB3, HYCC2, RNU6-1206P, AC007272.1, CFLAR-AS1, CASP8, MPP4, ALS2, FZD7, AC069148.1, SUMO1, BMPR2, AC064836.3, ICA1L, CARF, WDR12, ABI2, RNU6-474P,
ENSG00000225216, INO80D, ENSG00000227946, KLF7, MIR7845, FZD5, CRYGC, IDH1, RNA5SP118, BARD1, SNHG31, AC072062.1, ABCA12, LINC00607, MARCHF4, IGFBP5, ENSG00000233143, RNA5SP120, ENSG00000278004, TMBIM1, RN7SKP38, PLCD4, RNF25, STK36, MIR3131,
CNPPD1, ENSG00000290093, DNPEP, DNPEP-AS1, INHA, OBSL1, STK11IP, AC009955.2, LOC105373888, ENSG00000231802, AC019211.1, EPHA4, AC079834.2, ACSL3, ENSG00000234193, SERPINE2, FAM124B, MIR4439, ENSG00000230621, RHBDD1, ENSG00000290086, MFF, MFF-DT, DAW1, ENSG00000183514,
SP110, SP140L, ENSG00000279964, ARMC9, NMUR1, PTMA, ENSG00000289018, COPS7B, DIS3L2, EFHD1, NGEF, LOC101928881, HJURP, ENSG00000279218, ENSG00000280744, SH3BP4, GBX2, GBX2-AS1, COPS8, COPS8-DT, MLPH, ENSG00000289261, UBE2F, UBE2F-SCLY, ILKAP,
PER2, ENSG00000283635, IFT54, ASB1, AC016999.1, HDAC4, HDAC4-AS1, GPC1, RNPEPL1, MAB21L4, SNED1, STK25, BOK, LOC105373974, ATG4B, THAP4, DTYMK, ENSG00000235151, PDCD1, LOC285097, AL034548.1, C20orf96, ZCCHC3, SRXN1, PSMF1,
AL110114.1, RAD21L1, SIRPA, AL117335.1, STK35, AL359916.1, NOP56, MIR1292, ENSG00000241690, C20orf141, LZTS3, ENSG00000289183, ITPA, ENSG00000289494, CDC25B, CENPB, LINC01730, PANK2, ENSG00000229539, RPS4XP2, PRNP, TRMT6, MCM8, ENSG00000286235, HAO1,
ENSG00000229766, ENSG00000182621, AL354824.1, AL050403.2, JAG1, DSTN, RRBP1, RIN2, NAA20, ENSG00000279164, LINC03125, NAPB, CST3, ENSG00000236168, PYGB, NANP, ZNF337-AS1, FAM182A, FRG1CP, ENSG00000291100, LOC107985433, RNA5SP528, MIR3193, BCL2L1, POFUT1,
PLAGL2, KIF3B, ENSG00000287850, AL121583.1, NOL4L, AL133343.1, ZNF341, LOC124904890, RALY, RALY-AS1, TP53INP2, NCOA6, MYH7B, GSS, ENSG00000279253, MMP24OS, UQCC1, GDF5, CEP250, ENSG00000242507, FER1L4, SPAG4, LOC124904972, DLGAP4, MYL9,
TGIF2, TGIF2-RAB5IF, MTCL2, AL109614.1, CTNNBL1, AL359555.1, AL391095.3, ENSG00000235408, SNHG17, SNORA71A, ACTR5, SNHG35, PLCG1, PLCG1-AS1, CHD6, AL049812.2, MYBL2, PI3, ELMO2, AL031666.3, ZMYND8, ENSG00000289848, ENSG00000289895, PREX1, ENSG00000290421,
KRT18P4, PELATON, LINC01270, LINC01271, ENSG00000231715, AL133230.1, ADNP-AS1, NFATC2, RPL29P35, SALL4, AC006076.1, TFAP2C, RBM38, ENSG00000218018, CTCFL, RAB22A, ENSG00000291067, CTSZ, ATP5F1E, ENSG00000289837, SYCP2, FAM217B, PPP1R3D, LAMA5-AS1, ENSG00000275437,
GATA5, ENSG00000273812, ENSG00000289634, AL357033.3, ENSG00000277496, SLCO4A1-AS1, OGFR, OGFR-AS1, DIDO1, GID8, AL096828.3, PPDPF, GMEB2, MHENCR, RTEL1, ZNF512B, AL355803.1, OPRL1, RGS19, LKAAEAR1, ANKRD20A11P, ABCC13, NRIP1, ENSG00000288536, BTG3,
ENSG00000244676, CHODL, ENSG00000279156, ENSG00000226043, AP000233.1, MRPL39, AP001442.1, APP-DT, ADAMTS1, LINC00161, ENSG00000232855, MAP3K7CL, LINC00189, BACH1-IT1, SOD1, ENSG00000234509, ENSG00000230323, ENSG00000252045, CFAP298, CFAP298-TCP10L, LINC00945, DNAJC28, ENSG00000237945, LOC124905013, SLC5A3,
MRPS6, ENSG00000272657, RCAN1, ENSG00000288711, RUNX1-AS1, ENSG00000159216, MIR802, CBR3, CBR3-AS1, CLDN14-AS1, ENSG00000289221, DYRK1A, AP001437.1, AP001437.2, LOC105372802, ENSG00000205622, ENSG00000288266, B3GALT5, AF064860.1, ZBTB21, ZNF295-AS1, UBASH3A, SLC37A1, HSF2BP, RRP1B,
CSTB, PFKL, TRPM2, ENSG00000182912, KRTAP12-1, UBE2G2, ENSG00000236519, ADARB1, SSR4P1, ENSG00000288842, LINC00316, COL18A1-AS2, AP001469.1, IL17RA, HDHD5, HDHD5-AS1, ENSG00000203416, BCL2L13, ATP6V1E1, AC016027.3, MICAL3, PI4KAP1, HIRA, MRPL40, UFD1,
CDC45, GNB1L, RTL10, ENSG00000289960, TXNRD2, ARVCF, MIR3618, TRMT2A, RANBP1, AC007731.3, ENSG00000235062, CRKL, PPM1F, ENSG00000224086, TOP3B, LOC124900476, GUSBP11, ENSG00000290440, ZNF70, MIF, GGT5, ENSG00000237601, SGSM1, CRYBB2P1, ASPHD2,
HPS4, SRRD, TFIP11, TFIP11-DT, TPST2, ENSG00000231369, LINC01638, AL050402.1, ENSG00000289489, TTC28, HSCB, CHEK2, XBP1, Z93930.2, EMID1, GAS2L1, AP1B1, ENSG00000290778, LOC102723305, NEFH, AC000035.1, NIPSNAP1, ASCC2, MTMR3, ENSG00000289846,
OSM, SEC14L2, ENSG00000249590, SLC35E4, RN7SL633P, LIMK2, PIK3IP1, ENSG00000228839, DRG1, EIF4ENIF1, AL096701.4, DEPDC5, ENSG00000285404, YWHAH-AS1, FBXO7, ENSG00000288777, MB, APOL2, APOL1, AL022313.2, MPST, TST, ELFN2, CARD10, AL022315.1,
LGALS2, LGALS1, MAFF, TMEM184B, ENSG00000291015, KDELR3, SUN2, APOBEC3H, LOC124905119, RPL3, SNORD43, SACK1F, ADSL, ENSG00000284431, SGSM3, MRTFA, RBX1, POLR3H, DESI1, XRCC6, CCDC134, SREBF2, TNFRSF13C, NAGA, TCF20,
SERHL2, ARFGAP3, TTLL1-AS1, BIK, SAMM50, RTL6, KRT18P23, PRR5, KIAA0930, SIRAL2, LOC730668, LOC124905134, ENSG00000235159, ENSG00000289044, ENSG00000197182, CDPF1, ENSG00000289858, GTSE1, GTSE1-DT, GRAMD4, Z72006.1, PIM3, TTLL8, TRABD, SELENOO,
TRABD-AS1, MAPK11, PPP6R2, SBF1, ADM2, MIOX, NCAPH2, LMF2, SCO2, ENSG00000144455, ITPR1, ITPR1-DT, EGOT, RAD18, SETD5, THUMPD3-AS1, AC022382.1, RPUSD3, TATDN2, ENSG00000289763, SLC6A1, ENSG00000287964, HRH1, VGLL4, SYN2,
PPARG, TSEN2, TMEM40, ENSG00000238138, TPRXL, ENSG00000228242, ENSG00000290044, LINC01267, GALNT15, ENSG00000228956, SGO1, ENSG00000231304, ZNF385D-AS2, NKIRAS1, THRB, ENSG00000228791, RNA5SP125, RARB, RBMS3-AS2, LINC01985, KLHL25P1, GPD1L, KRT18P15, CMTM7, CMTM6,
AC112211.1, DCLK3, LRRFIP2, VILL, OXSR1, DDTP1, RPL18AP7, CSRNP1, AC092053.2, LOC105377035, ENTPD3, ENSG00000199906, AC099541.1, TRAK1, LOC124906232, HIGD1A, ENSG00000280571, POMGNT2, TMEM42, MIR564, EXOSC7, ZDHHC3, CLEC3B, ENSG00000224094, TMEM158,
CXCR6, LRRC2, CCDC12, SETD2, ENSG00000227398, ELP6, CSPG5, DHX30, MAP4, UCN2, COL7A1, CELSR3, ENSG00000228350, IP6K2, SLC25A20, WDR6, NDUFAF3, MIR191, LAMB2, GPX1, APEH, RNF123, MST1, CDHR4, SEMA3F,
LINC03143, SEMA3B, MIR6872, IFRD2, HYAL1, HYAL2, HEMK1, AC096920.1, ENSG00000289504, ENSG00000273356, RBM15B, ENSG00000280422, PCBP4, ABHD14B, ACY1, DUSP7, ENSG00000242849, ENSG00000280003, PPM1M, TWF2, NISCH, TNNC1, GLT8D1, SPCS1, SFMBT1,
ENSG00000280417, RFT1, ACTR8, ENSG00000240708, WNT5A, CCDC66, SPATA12, KCTD6, FAM107A, CFAP20DC-AS1, PTPRG, C3orf49, THOC7, SCAANT1, PRICKLE2-AS3, KBTBD8, AC020655.1, SUCLG2, SUCLG2-DT, ARL6IP5, FRMD4B, FOXP1, CCDC137P1, AC112219.2, LINC00877,
ENSG00000163602, AC104435.2, SHQ1, ENSG00000242741, FAM86DP, LINC02018, GBE1, LINC02008, HTR1F, LOC105377198, RNU6-488P, ENSG00000290819, ST3GAL6, ENSG00000239445, FILIP1L, PCNP, RDUR, ALCAM, CBLB, ENSG00000288848, AC079382.2, ENSG00000239828, MYH15, RPL13P8, CIP2A,
DZIP3, DPPA2, DIMT1P1, ENSG00000240766, C3orf52, SLC35A5, ATG3, LINC02044, ZBTB20, LINC03051, IGSF11-AS1, ARHGAP31, POPDC2, LRRC58, BTNL12P, POLQ, FAM162A, MIX23, ENSG00000275348, KPNA1, LOC107984000, SLC49A4, HSPBAP1, SEMA5B, CCDC14,
ENSG00000244286, ENO1P3, ZNF148, ENSG00000289324, SNX4, FAM86JP, AC092903.2, LOC105374088, AC112482.2, AC133681.1, ABTB1, DNAJB8, GATA2, RPN1, CNBP, LOC105374101, H1-10, RPL32P3, EFCAB12, TMCC1, ENSG00000249846, FAM86HP, COL6A5, NUDT16, NUDT16-DT,
UBA5, ACAD11, ENSG00000243832, RYK, ENSG00000214289, AMOTL2, EPHB1, MSL2, STAG1, STAG1-DT, AC096992.2, DZIP1L, A4GNT, MRAS, LOC124909439, AC117383.1, ZBTB38, RASA2, RNF7, ENSG00000285558, RNU6-425P, ATR, DIPK2A, PLOD2, ENSG00000279320,
HLTF, HLTF-AS1, HPS3, AC093001.2, TM4SF1, TM4SF1-AS1, TM4SF4, RNF13, PFN2, LINC01998, ENSG00000241143, ENSG00000278234, ERICH6, ERICH6-AS1, SIAH2, ENSG00000289005, MED12L, MBNL1-AS1, AC117394.2, ENSG00000289885, LOC105374171, ENSG00000239443, GMPS, ENSG00000227709, KCNAB1,
SSR3, AC104411.1, KRT18P34, RNA5SP146, AC092944.1, VEPH1, LOC100287290, MFSD1, AC080013.5, IQCJ-SCHIP1, C3orf80, IL12A-AS1, LINC01322, WDR49, AC079822.1, MECOM, ACTRT3, AC078802.1, MYNN, RNU4-38P, PRKCI, EIF5A2, AC061708.1, FNDC3B, LINC02068,
NAP1L5P1, RNU6-681P, TBL1XR1, LINC02015, AC007953.1, LOC105374235, MFN1, GNB4, RPL29P34, LOC124906348, USP13, ATP11B, ENSG00000240063, B3GNT5, MCF2L2, SNHG33, KLHL24, YEATS2, AP2M1, MIR1224, ALG3, EEF1AKMT4, EEF1AKMT4-ECE2, FAM131A, MAGEF1,
LOC107986163, EHHADH, MIR5588, TRA2B, ETV5, LOC101929106, BCL6-AS1, BCL6, ENSG00000289331, ENSG00000290021, TPRG1, ENSG00000234076, P3H2, P3H2-AS1, UTS2B, PLAAT1, ENSG00000289385, ENSG00000225742, ENSG00000214145, ATP13A3, XXYLT1, ACAP2, PPP1R2, AC124944.3, ENSG00000224614,
ENSG00000260261, ENSG00000290762, TM4SF19, ENSG00000273331, RN7SL738P, RNF168, NAA50P2, FBXO45, WDR53, SENP5, ENSG00000289446, DLG1, DLG1-AS1, ENSG00000289828, LRCH3, PIGG, ZNF721, DGKQ, IDUA, FGFRL1, ENSG00000273179, MAEA, AC147067.1, FAM53A, TACC3,
TMEM129, FGFR3, NICOL1, ADD1, HTT, HTT-AS, FAM86EP, ENSG00000253917, MAN2B2, ENSG00000282742, KIAA0232, ENSG00000245468, AFAP1, SH3TC1, LOC105378242, WDR1, ENSG00000250573, BOD1L1, MIR5091, KLF17P2, LAP3, MED28, MED28-DT, LCORL, ATP5MGP3,
ENSG00000248444, SOD3, LGI2, ANAPC4, RBPJ, AC110790.1, ENSG00000248685, RELL1, RFC1, UGDH, UGDH-AS1, RNU7-11P, SMIM14, SMIM14-DT, PDS5A, KRT18P25, AC095057.2, LINC02265, ENSG00000289761, UCHL1, UCHL1-DT, AC096734.1, GNPDA2, NFXL1, CNGA1,
SLC10A4, DCUN1D4, LRRC66, SGCB, LOC100419861, LNX1, AC105384.1, AC110792.3, CHIC2, ENSG00000287534, TMEM165, CLOCK, ENSG00000272969, PDCL2, NMU, CEP135, EXOC1-AS1, CRACD, ENSG00000283156, ENSG00000290817, SRP72, ENSG00000289393, SPMAP2L, REST, LINC02380,
LOC100419046, UGT2B10, ENSG00000251685, UGT2B7, SULT1E1, ENAM-AS1, RNU6-520P, ANKRD17, ENSG00000250339, PPBPP2, CXCL2, ENSG00000289241, EPGN, PARM1, ODAPH, CDKL2, SDAD1, ART3, SCARB2, FAM47E, SHROOM3, SEPTIN11, ENSG00000289586, CNOT6L, LOC101928893,
PAQR3, ENSG00000249307, ANTXR2, PRDM8, FGF5, HNRNPD, ENSG00000272677, SEC31A, LIN54, COPS4, AC073840.1, HPSE, HELQ, MRPS18C, WDFY3, WDFY3-AS2, MAPK10-AS1, AFF1, ENSG00000249262, ABCG2, HERC3, NAP1L5, TIGD2, CCSER1, ENSG00000249049,
BMPR1B, ENSG00000249599, RPL21P48, AC019131.1, ENSG00000251437, METAP1, H2AZ1, ENSG00000245322, PPP3CA, PPP3CA-DT, SLC39A8, NFKB1, AF213884.3, RPL21P49, KRT8P46, ENSG00000251288, UBE2D3, ENSG00000246560, PPA2, GSTCD, INTS12, DKK2-AS2, SGMS2, LEF1-AS1, SEC24B,
SEC24B-AS1, KRT19P3, ENSG00000288685, FAM241A, TIFA, NEUROG2, NEUROG2-AS1, ZGRF1, LARP7, MIR302C, MIR302D, MIR367, MIR302A, MIR302CHG, MIR302B, ANK2-AS1, CAMK2D, AC104779.1, LOC105377378, UGT8, USP53, ENSG00000178636, MAD2L1, CCNA2, AC053545.1,
BBS12, ENSG00000224786, FGF2, AC108075.1, ANKRD50, ENSG00000289869, AC093591.2, LARP1B, LINC02615, LINC03140, PABPC4L, PCDH18, ELF2, ENSG00000288785, RN7SKP253, MAML3, RPL14P3, LINC02432, GYPE, OTUD4, SMAD1, C4orf51, LSM6, EDNRA, PRMT9,
NR3C2, DCLK2, AC080078.1, ENSG00000288637, TRIM2, ENSG00000250771, AC096736.2, LINC02272, ENSG00000287226, RXFP1, FNIP2, ENSG00000248552, NPY5R, TMA16, LINC01179, ENSG00000229226, ENSG00000249623, PALLD, AC080188.1, SH3RF1, ENSG00000289249, HPF1, GALNT7, HMGB2, ENSG00000288728,
ENSG00000288776, LINC02269, AGA, AGA-DT, LINC01098, DCTD, WWC2, WWC2-AS2, WWC2-AS1, TRAPPC11, RWDD4, RNU6-335P, AC107222.2, AC099343.2, CASP3, PRIMPOL, SORBS2, KLKB1, FAT1, ENSG00000249539, PLEKHG4B, CEP72, ZDHHC11B, LOC124906471, BRD9,
TRIP13, AC122719.3, CLPTM1L, ENSG00000286388, LPCAT1, ENSG00000288549, TENT4A, LINC02236, AC116361.1, CCT5, ATPSCKMT, LINC01513, ANKRD33B, ENSG00000251196, ENSG00000278865, ENSG00000279979, LOC100422687, OTULIN, OTULIN-DT, MYO10, RNA5SP180, LINC02218, H3P20, CDH18, GUSBP1,
PRDM9, PDZD2, MTMR12, ZFR, LOC124900637, ENSG00000250767, AMACR, ENSG00000289791, LOC124900957, ENSG00000290548, LOC100132524, AGXT2, PRLR, NADK2, ENSG00000250629, DAB2, ENSG00000289699, LINC02104, OXCT1, ENSG00000248668, RIMOC1, ENSG00000249266, ENSG00000177738, ENSG00000251131, PAIP1,
ISL1-DT, AC091860.2, AC022433.1, SLC60A2P1, PELO, ITGA1, PELO-AS1, ITGA2, AC008966.2, ENSG00000285831, ARL15, ENSG00000288957, HSPB3, SNX18, ENSG00000280159, AC034238.2, IL6ST, IL6ST-DT, ENSG00000248727, SETD9, ENSG00000235635, ENSG00000250961, PLK2, ENSG00000248475, PDE4D-AS1,
PART1, ENSG00000273701, ENSG00000275634, ADAMTS6, NLN, SGTB, MAST4, ENSG00000229666, TILRLS, ENSG00000253801, AC093523.1, SLC30A5, CDK7, CCDC125, RN7SL153P, ENSG00000244061, AC093278.2, FCHO2, ENSG00000272081, ENSG00000249743, ENSG00000247993, FOXD1, ARHGEF28, LINC01332, HEXB,
GCNT4, LHFPL2, HOMER1, THBS4-AS1, SERINC5, ENSG00000288741, AC008434.1, AC026726.1, ATG10, ENSG00000249664, AC010595.1, MIR4280HG, CCNH, ENSG00000289462, MEF2C, POLR3G, MBLAC2, ADGRV1, AC123595.1, AC123595.2, LUCAT1, ARRDC3, CCT7P2, NR2F1-AS1, MIR2277,
ENSG00000287180, AC025766.1, RHOBTB3, ELL2, AC104123.1, MIR583, CAST, AC020900.1, AC009126.1, LNPEP, RIOK2, AC008883.3, RGMB, LOC105379104, PAM, ENSG00000251026, EFNA5, RN7SKP122, FBXL17, ENSG00000286503, MAN2A1, SLC25A46, TSLP, WDR36, AC008572.1,
NREP-AS1, EPB41L4A-AS3, PGGT1B, AC008494.3, TICAM2, ENSG00000249249, COMMD10, ENSG00000271918, SEMA6A, SEMA6A-AS2, ENSG00000249494, ZNF474, ENSG00000247311, ENSG00000289054, ENSG00000248752, LINC02039, ENSG00000250602, AC011416.3, ENSG00000231585, ENSG00000281938, CSF2, MIR3936, SLC22A5, MIR3936HG, LINC02863,
IL4, KIF3A, SHROOM1, AFF4, AFF4-DT, ENSG00000288758, VDAC1, AC008608.2, PPP2CA, MIR3661, ENSG00000272772, XTBD1, AC005355.1, JADE2, CAMLG, C5orf24, PCBD2, ENSG00000279799, PITX1, AC008406.3, PITX1-AS1, MACROH2A1, AC026691.1, TGFBI, FAM13B,
ENSG00000246323, ENSG00000289267, CTNNA1-AS1, ECSCR, ENSG00000279686, ENSG00000249689, ENSG00000249215, AC008667.1, AC008667.3, AC008667.4, NRG2, PURA, ENSG00000254363, ANKHD1, ANKHD1-DT, ANKHD1-EIF4EBP3, EIF4EBP3, ENSG00000283602, DND1, PCDHGB7, PCDHGC5, DIAPH1, DIAPH1-AS1, RELL2, ARAP3,
ENSG00000289478, NDFIP1, ENSG00000231579, RPL35AP17, ENSG00000239602, AC010251.1, SPINK13, RNU6-732P, SH3TC2, MIR584, PCYOX1L, ENSG00000253618, ENSG00000249669, SLC26A2, ENSG00000241907, PDGFRB, ENSG00000286331, ENSG00000271494, LINC01470, AC091962.1, SAP30L, SAP30L-AS1, LARP1, SGCD, AC008676.1,
ADAM19, IL12B, ADRA1B, LINC01847, CCNJL, PTTG1, MIR3142HG, MAT2B, AC008662.1, KRT18P41, LINC01366, ENSG00000253858, TLX3, ENSG00000275038, UBTD2, LINC01944, NEURL1B, ENSG00000253445, ENSG00000289170, AC008429.3, CREBRF, ENSG00000253244, ENSG00000289731, CEP192P1, AC139493.2,
FGFR4, NSD1, ENSG00000246334, DBN1, ENSG00000248996, DOK3, FAM193B, ENSG00000272459, PHYKPL, COL23A1, AC136628.1, RUFY1, MAPK9-DT, MGAT1, ZFP62, AC008443.4, TRIM41, MIR4638, DUSP22, ENSG00000287265, FOXC1, WRNIP1, LINC01011, NQO2, NQO2-AS1,
RIPK1, ENSG00000272277, ENSG00000270504, PXDC1, FAM50B, ENSG00000216657, AL138831.2, ENSG00000288904, AL162718.3, KU-MEL-3, PPP1R3G, FARS2-AS1, ENSG00000203498, HIVEP1, EDN1, MCUR1, RNF182, CD83, LINC01108, ATXN1, ENSG00000229931, ENSG00000289863, STMND1, NUP153, KIF13A,
RNF144B, KRT18P38, LNC-LBCS, SOX4, LOC105374971, ALDH5A1, KIAA0319, KRT8P43, C6orf62, ENSG00000288851, ARMH2, AL160400.1, CMAHP, CARMIL1, H4C2, H4C4, H4C5, H3C6, H3C8, H4C8, ENSG00000289447, BTN1A1P1, LINC00240, GUSBP2, H4C9,
ENSG00000237154, AL031118.1, H4C13, OR2B2, ENSG00000273712, TRIM27, OR2J3, MCCD1P1, FLOT1, ENSG00000272273, ENSG00000237775, MUCL3, ENSG00000222895, PSORS1C1, PSORS1C2, DDAH2, SLC44A4, EHMT2-AS1, CFB, TNXB, ENSG00000286974, FKBPL, COL11A2, RGL2, ENSG00000289100,
CUTA, ENSG00000204188, MIR3934, LINC01016, ZNF76, MAPK14, MAPK13, ENSG00000204110, MDGA1, ZFAND3, ZFAND3-DT, BTBD9-AS1, DNAH8, ENSG00000236355, FOXP4, FOXP4-AS1, AL365205.4, FRS3, BICRAL, RN7SL403P, CUL7, PTK7, POLR1C, LRRC73, LOC124901321,
ENSG00000231881, SLC35B2, SUPT3H, ENSG00000271857, ENSG00000279127, ENSG00000289276, EFHC1, TRAM2, TRAM2-AS1, LOC730101, GSTA12P, LOC128092246, GCM1, RPL31P33, RNU6-626P, PRIM2, SCAT8, ENSG00000227706, AL713998.4, ADGRB3, ENSG00000230910, LOC127898563, AL096709.1, MIR4282, KHDC3L,
EEF1A1, ENSG00000229862, CD109, CD109-AS1, ENSG00000230309, LCAL1, ENSG00000231533, SH3BGRL2, ENSG00000235357, LINC02542, IBTK, TPBG, ENSG00000286875, UBE3D, ME1, MRAP2, TBX18, NT5E, SNX14, SYNCRIP, ENSG00000271793, SNHG5, ENSG00000220831, ORC3, RARS2,
LOC124901358, LYRM2, ENSG00000220871, BACH2, ENSG00000260271, ENSG00000289988, MANEA, MANEA-DT, MIR2113HG, ENSG00000283010, ENSG00000289501, POU3F2, CCNC, ASCC3, ENSG00000260000, ENSG00000217120, PRDM1, RNU6-117P, SOBP, SESN1, CEP57L1, SMPD2, PPIL6, ZBTB24, ZBTB24-DT,
DDO, SLC60A2, SLC60A2-DT, REV3L, TRAF3IP2-AS1, FYN, Z99289.2, Z99289.3, LOC124901497, ENSG00000288916, LINC02541, ENSG00000228624, TRAPPC3L, CALHM5, DCBLD1, NUS1, ENSG00000289372, MCM9, AL137009.1, MAN1A1, AL078600.1, GJA1, RNF217, RNF217-AS1, HEY2,
HEY2-AS1, LAMA2, ARHGAP18, TMEM244, SAMD3, TMEM200A, AL583803.1, EPB41L2, ENPP1, CCN2, LINC01013, ENSG00000280155, SLC18B1, SGK1, AL355881.1, AL596188.1, COX5BP2, PDE7B, BCLAF1, LOC124901408, ENSG00000272446, CITED2, LINC02941, ENSG00000288714, ENSG00000234147,
ADGRG6, ENSG00000232618, PLAGL1, AL023806.2, RAB32, AL138916.1, ENSG00000289851, ENSG00000236591, TAB2, LRP11, RAET1E-AS1, RAET1E, ENSG00000285991, ENSG00000219747, AKAP12, SYNE1-AS1, AL080276.2, LOC105378066, SCAF8, MAS1, PACRG, PRKN, AL445307.1, MPC1, ENSG00000261420,
RPS6KA2, ENSG00000225879, AL109924.4, ENSG00000226445, THBS2, AL135910.1, FAM120B, PRKAR1B-AS1, SUN1, AC073957.1, GPER1, ENSG00000225981, INTS1, TMEM184A, MAD1L1, NUDT1, MRM2, ENSG00000286192, LFNG, RN7SKP130, MIR4656, RADIL, RNF216P1, OR10AH1P, AC092171.4,
LINC02983, ENSG00000273084, AC006483.2, CCZ1, ANKRD61, ZDHHC4, ZNF316, RPA3, NXPH1, AC011891.2, ARL4A, AGMO, TSPAN13, LOC105375170, AC006482.1, HDAC9, AC003986.2, LINC01162, CDCA7L, RAPGEF5, ENSG00000234513, NUP42, GPNMB, IGF2BP3, ENSG00000289109,
PALS2, ENSG00000234999, SPMIP4, AC010677.2, SNX10-AS1, LINC02981, ENSG00000286507, HOXA-AS3, AC004549.1, AC005013.1, TRIL, FKBP14, AC007036.2, MTURN, ZNRF2, NOD1, ENSG00000244480, ENSG00000281039, INMT, INMT-MINDY4, ENSG00000237004, FKBP9, LOC100421336, FLJ20712, AC008080.3,
AC007350.1, LINC03013, EPDR1, ENSG00000231916, ENSG00000225992, AMPH, ENSG00000106540, AC004837.3, ENSG00000237251, INHBA, AC005537.1, LUARIS, STK17A, LINC00957, ENSG00000285596, ENSG00000290758, AEBP1, POLD2, NUDCD3, MIR4657, SNHG15, ENSG00000290107, ENSG00000224547, LOC730338, AC004870.4,
TNS3, PKD1L1-AS1, ENSG00000228897, LINC01446, ENSG00000273720, ENSG00000275875, ENSG00000224669, ENSG00000289108, GUSB, ENSG00000205596, ENSG00000249319, ENSG00000289015, RABGEF1, AC027644.3, TMEM248, ENSG00000291153, PMS2P4, LOC105375344, AUTS2, PMS2P7, STAG3L3, SPDYE10, VPS37D, METTL27, RFC2,
CLIP2, ENSG00000277072, ENSG00000289346, ENSG00000290833, GTF2IRD2B, POR, MIR4651, STYXL1, MDH2, GSAP, ENSG00000273341, ENSG00000232756, RNA5SP234, GNAI1, SEMA3C, LOC100420647, ENSG00000289996, SEMA3D, CROT, TP53TG1, ENSG00000273623, ENSG00000276185, ADAM22, SRI, ZNF804B,
STEAP2, STEAP2-AS1, AC002064.2, MTERF1, LOC112267986, AC000065.2, SAMD9L, ENSG00000278388, SGCE, MIR591, BHLHA15, TRRAP, SMURF1, PDAP1, BUD31, PTCD1, CPSF4, CYP3A43, ZNF3, TAF6, CNPY4, AC073842.2, PILRB, ENSG00000235333, ENSG00000272752,
PPP1R35, PPP1R35-AS1, SPACDR, NYAP1, AC092849.3, AGFG2, PCOLCE, PCOLCE-AS1, MUC12, MUC12-AS1, TRIM56, SH2B2, RNU6-1136P, LRRC17, PSMC2, RELN, SRPK2, SYPL1, LOC105375440, CCDC71L, PRKAR2B, ENSG00000243193, BCAP29, AC004839.2, SLC26A4,
ENSG00000233705, IMMP2L, IFRD1, LSMEM1, HRAT17, MIR3666, CAV2-DT, CAPZA2, HYAL4, POT1, ENSG00000224897, ENSG00000186676, ARF5, ENSG00000281896, FLNC, KCP, TNPO3, TPI1P2, SMO, AC011005.4, LOC105375501, ENSG00000290319, AC084864.1, TMEM209, CPA4,
LINC-PINT, ENSG00000233263, ENSG00000236386, LOC101928782, PLXNA4, LOC100506937, EXOC4, MIR6133, RPS15AP23, SLC35B4, CYREN, AC083862.3, STMP1, AC078842.1, CREB3L2, KDM7A, KDM7A-DT, ENSG00000103200, ADCK2, AGK, AGK-DT, AC004918.4, PRSS58, TRBV13, TRBV30,
ENSG00000289938, ZYX, FAM131B-AS2, MIR6892, ENSG00000176510, TCAF1, OR2F2, ENSG00000270729, OR6B1, ENSG00000274127, EZH2, RNY3, ZNF786, ZNF212, ZNF777, KRABD3, ACTR3C, ZNF775, ASIC3, GBX1, PRKAG2, ENSG00000290095, LINC01003, ACTR3B, ENSG00000289146,
AC099552.5, INSIG1, INSIG1-DT, LMBR1, MNX1, ENSG00000243479, LOC101927914, ZNF596, ENSG00000223508, AC004908.2, KBTBD11-OT1, LINC03021, AGPAT5, ENSG00000249898, FAM86B3P, AC087269.3, ENSG00000254367, MFHAS1, PPP1R3B, AC022784.6, CTSB, DEFB136, MIR3926-1, MIR3926-2, LONRF1,
RPL9P20, ENSG00000277466, AP006248.6, MIR548V, FGL1, ENSG00000254054, PSD3-AS1, SH2D4A, LZTS1, NPM2, NUDT18, BMP1, PIWIL2, ENSG00000254064, C8orf58, LOC105379321, LOXL2-AS1, AC107373.3, ADRA1A, LOC100130612, ENSG00000253290, LOC105379342, ENSG00000253615, EXTL3-AS1, RPL36AP32,
KIF13B, DUSP4, ENSG00000285601, AC084262.1, LOC101929470, SARAF, AC044849.1, UBXN8, NRG1, TTI2, SNORD13, AC137579.2, AC137579.1, ADGRA2, RAB11FIP1, DDHD2, AC084024.4, LETM2, ENSG00000239218, LINC03042, PLEKHA2, AC104393.1, GPAT4, ENSG00000253133, ANK1,
ENSG00000289514, AC103724.3, DKK4, SLC20A2, SMIM19, RNF170, HOOK3, MIR4469, ENSG00000276685, ENSG00000253330, CEBPD, UBE2V2, ENSG00000289275, ENSG00000253688, ENSG00000253455, ENSG00000253702, ENSG00000286878, ENSG00000253810, RNU6ATAC32P, TGS1, TMEM68, LYN, CHCHD7, PLAG1, LINC01606,
AC092819.2, SDCBP, GGH, RRS1, RRS1-DT, ENSG00000253623, RNU6-1324P, MYBL1, CSPP1, COPS5, AC021321.2, ARFGEF1, ARFGEF1-DT, ENSG00000213003, EYA1, AC022893.2, RDH10-AS1, STAU2, ENSG00000270866, LINC01109, AC013509.1, LOC124901966, RPS5P5, ENSG00000290914, E2F5,
AC011773.1, ENSG00000260493, RBIS, DCAF4L2, ENSG00000253553, PARAIL, RIPK2, OSGIN2, RNA5SP273, ENSG00000254182, LOC105375635, NECAB1, C8orf88, PIP4P2, OTUD6B, OTUD6B-AS1, ENSG00000253118, IRF5P1, MIR378D2HG, GEM, VIRMA, VIRMA-DT, DPY19L4, NDUFAF6, CCNE2,
CFAP418, CFAP418-AS1, VPS13B-DT, AC018442.2, ENSG00000253912, AP000424.2, ENSG00000253395, ENSG00000202360, AP003469.3, AP001330.1, AP001208.1, KLF10, ATP6V1C1, AP003550.1, AC025370.1, LRP12, LOC101927413, NUDCD1, ENY2, SYBU, LINC01608, SLC30A8, CCN3, ENPP2, DSCC1,
DEPTOR, ENSG00000245330, MTBP, MRPL13, SNTB1-AS2, HAS2, HAS2-AS1, LINC02855, ENSG00000253819, AC016405.1, ENSG00000253410, AC090193.1, AC090753.1, FER1L6-AS2, ENSG00000253227, NDUFB9, TATDN1, LINC00861, LOC105375753, PVT1, ENSG00000278324, MIR1207, ENSG00000254275, ENSG00000243402, DNAAF11,
ZFAT, AC083843.2, ENSG00000289405, KHDRBS3, AC040914.1, KCNK9, ENSG00000280326, DENND3, DENND3-AS1, SLC45A4-AS1, GPR20, ASTILCS, ENSG00000271959, ARC, JRK, THEM6, LNCOC1, AC108002.1, LY6E, ENSG00000247317, LY6S-AS1, ZFP41, ENSG00000264668, GLI4, GSDMD,
LOC100310756, ZNF623, ENSG00000254973, SCRIB, NRBP2, EPPK1, ENSG00000204791, OPLAH, AC233992.1, FBXL6, SLC52A2, VPS28, RECQL4, LRRC14, LRRC24, ZNF517, ZNF7, C8orf33, LOC124902108, ENSG00000232104, GLIS3-AS1, PLPP6, AK3, AL353151.2, CD274,
PDCD1LG2, AL136980.1, UHRF2, ENSG00000237158, KDM4C, AL161443.1, LURAP1L-AS1, MPDZ, AL162386.2, ENSG00000289185, RPL7AP47, NFIB-AS1, AL137017.1, LINC03041, AL450003.1, BNC2, BNC2-AS1, CNTLN, ADAMTSL1, AL391834.2, RPS6, FOCAD, FOCAD-AS1, MTAP, ENSG00000264545,
TUSC1, IFT74, PLAA, LINGO2, AL162388.2, B4GALT1, B4GALT1-AS1, AQP3, SUGT1P1, ANKRD18B, UBE2R2-AS1, UBE2R2, ENSG00000228352, SPMIP6, RPP25L, SIGMAR1, RUSC2, ARHGEF39, CA9, TPM2, CREB3, TLN1, MIR6853, GBA2, RGP1,
TMEM8B, HINT2, OR13J1, ENSG00000290538, GNE, RNF38, ENSG00000278077, ENSG00000288225, ENSG00000276412, RNA5SP283, LINC01410, AL512625.3, AL772155.1, FRG1JP, PABIR1, APBA1, AL162412.1, PTAR1, TRPM3, ZFAND5, ENSG00000288865, TMC1, ANXA1, C9orf40, ENSG00000203321,
CARNMT1, NMRK1, OSTF1, RNU6-1228P, PCA3, PRUNE2, TLE4, RNU6-1035P, IDNK, QNG1, UBE2V1P10, ENSG00000231741, AL161447.2, TUT7, ENSG00000288968, LINC02843, ENSG00000229694, LOC105379829, ROR2, ENSG00000290644, BEND3P2, OMD, ASPN, CARD19, LOC101927993,
PHF2, MIRLET7A1HG, SLC71A2, PCAT7, ENSG00000158169, SLC35D2, AL133477.3, HABP4, PRXL2C, TSTD2, NCBP1, AL445531.1, TRMO, AL499604.1, GALNT12, RN7SKP225, NR4A3, ENSG00000200966, PGAP4, SMC2, LOC100128906, ENSG00000234323, ZNF462, LOC340512, ENSG00000289987,
ENSG00000236005, PTPN3, PALM2AKAP2-AS1, TXN, SVEP1, MIR7702, AL135787.1, PTGR1, GNG10, HSDL2, ENSG00000271631, FAM225A, RNF183, RGS3, ORM1, AL138895.1, TNC, ENSG00000226604, TLR4, ENSG00000285082, PSMD5, DAB2IP, LHX6, ZBTB6, RABGAP1,
ENSG00000286718, ENSG00000225078, STRBP, PSMB7, ADGRD2, MIR181A2HG, ARPC5L, ENSG00000289285, GAPVD1, RN7SL30P, PBX3, AL356309.2, ZBTB43, ANGPTL2, ZNF79, NIBAN2, STXBP1, FPGS, ENG, AK1, EEIG1, AL360268.2, AL360268.1, GOLGA2, SWI5,
ODF2, SPTAN1, LOC101929270, ZDHHC12, ENSG00000223478, LRRC8A, PHYHD1, SH3GLB2, ENSG00000204055, IER5L, ENSG00000179082, AL391056.2, NCS1, FUBP3, ABL1, SETX, GTF3C5, LOC105376306, RALGDS, DBH, SARDH, BRD3, LINC02907, MRPS2, PIERCE1,
LOC101928525, NACC2, LHX3, QSOX2, GPSM1, DKFZP434A062, INPP5E, SEC16A, C9orf163, NOTCH1, NALT1, MIR4674, EGFL7, AGPAT2, SNHG7, LCN8, AJM1, EDF1, PTGDS, ENSG00000284341, ENSG00000148362, CLIC3, DPP7, LRRC26, SSNA1,
ANAPC2, TMEM203, NDOR1, TUBB4B, BX255925.4, NRARP, EXD3, NOXA1, NSMF, ZMYND19, ARRDC1, ENSG00000283411, MT-ND6, MT-CYB, MT-TE, MT-TT, MT-TP, PLCXD1, GYG2, ARSD, MXRA5, STS, PUDP, MIR4767, CLDN34,
RNU6-800P, ARHGAP6, TCEANC, GEMIN8, VEGFD, ACE2, AP1S2, ENSG00000289237, CTPS2, RBBP7, SCML2, PHKA2, ENSG00000286724, SH3KBP1, MIR23C, PHEX, KLHL15, TAB3, DMD, ENSG00000271136, LANCL3, DYNLT3, ENSG00000232370, AL592164.1, AL592164.2,
LINC03099, USP9X, ENSG00000226641, RN7SL144P, MAOB, KDM6A, MFFP3, ENSG00000236751, ZNF674, UBA1, SYN1, ELK1, ZNF182, SPACA5, SSX1, RBM3, GLOD5, GATA1, SLC35A2, OTUD5, RNU6-722P, ENSG00000288908, CCDC120, WDR45, ENSG00000288053,
RNU4-52P, MAGIX, ENSG00000279422, PRICKLE3, PPP1R3F, GAGE12B, CCNB3, IQSEC2, SMC1A, RIBC1, HSD17B10, UBQLN2, SPIN3, ASB12, MTMR8, MSN, RNU6-394P, YIPF6, ENSG00000289038, EFNB1, DLG3, SNX12, FOXO4, NONO, HDAC8,
ENSG00000285547, PHKA1, JPX, ENSG00000274430, ENSG00000276784, FTX, ENSG00000232332, TAF9B, RTL3, SH3BGRL, HMGN5, ZNF711, SATL1, XKRX, CENPI, ENSG00000231643, TAF7L, TIMM8A, ARMCX4, ZMAT1, BEX1, BEX4, TMSB15B, ENSG00000231728, ENSG00000288597,
CLDN2, ENSG00000289923, NXT2, ENSG00000289870, MIR3978, ENSG00000224142, AMMECR1, AL023877.1, RNU6-648P, EEF1GP5, PGRMC1, SLC25A43, SLC25A5, SLC25A5-AS1, SEPTIN6, SOWAHD, RPL39, LOC107985694, RNF113A, NDUFA1, AKAP14, CUL4B, GLUD2, THOC2, CHCHD2P1,
STAG2, ENSG00000232054, ENSG00000226532, ZDHHC9, ENSG00000235189, BCORL1, ELF4, ENSG00000232787, ENSG00000228089, MBNL3, CCDC160, PABIR3, PABIR2, MOSPD1, RTL8B, RTL8C, RTL8A, ENSG00000284994, INTS6L, INTS6L-AS1, SLC9A6, ENSG00000231513, FHL1, MAP7D3, ARHGEF6,
ENSG00000291054, ATP11C, MIR505, FMR1, FMR1-AS1, ENSG00000274086, EOLA1, ENSG00000241489, EOLA1-DT, TMEM185A, MIR2114, HMGB3, GABRE, GABRQ, LOC124905237, ZFP92, BGN, HAUS7, KRT18P48, SLC6A8, ABCD1, BCAP31, PLXNB3, SRPK3, L1CAM,
AVPR2, ARHGAP4, HCFC1-AS1, HCFC1, TMEM187, IRAK1, FLNA, FAM50A, SLC10A3, RN7SL697P, FUNDC2, MTCP1, CLIC2, TRPC6P1
